DCLK1 (doublecortin like kinase 1)
Homo sapiens, KEA3, STRING library

Content: functional partners from STRING

Associated proteins (1566):
A1BG-AS1 AAK1 ABCG2 ABCG4 ABHD13 ABHD17A ACCS ACCSL ACSBG2 ACSL3 ACSL4 ACSS3 ACTB ACTG1 ACTL6B ACTN1 ACTN2 ACTN3 ACTN4 ADAM23 ADAMTS10 ADCY1 ADCY2 ADCY5 ADCY8
ADCYAP1R1 ADD1 ADD2 ADD3 ADI1 AFF4 AGAP1 AGAP2 AHCTF1 AIF1 AIF1L AIG1 AIRE AJAP1 AKAP12 AKT1 ALCAM ALDH1A1 ALDH5A1 ALKBH8 AMBP AMER2 AMPH ANK1 ANK2
ANK3 ANKFY1 ANKHD1 ANKRD17 ANKRD44 ANKS1B ANP32B ANXA2 APC APLP1 APLP2 APMAP APOE APP AQP4 AQR ARCN1 ARF1 ARF3 ARF4 ARF5 ARF6 ARHGAP20 ARHGAP29 ARHGEF10
ARHGEF10L ARHGEF25 ARL1 ARL10 ARL11 ARL13B ARL14 ARL15 ARL16 ARL17A ARL17B ARL3 ARL4A ARL4C ARL4D ARL5A ARL5B ARL5C ARL6 ARL8A ARL8B ARL9 ARMC2 ARNT2 ARPP21
ARRDC1 ARRDC2 ARRDC3 ARRDC4 ARRDC5 ARSG ARVCF ASCL2 ASIC2 ASPM ASPN ASTN1 ASTN2 ATAD1 ATAT1 ATCAY ATF3 ATF6 ATF6B ATF7IP ATM ATOH1 ATOH7 ATP13A2 ATP13A3
ATP13A4 ATP13A5 ATP1A2 ATP1A3 ATP1B2 ATP2A1 ATP2A2 ATP2A3 ATP2B2 ATP2B3 ATP2C1 ATP2C2 ATP4A ATP6V1A ATP6V1G2 ATP8A2 ATR ATRNL1 AXIN1 AXIN2 B3GAT1 B3GNT2 B3GNT8 BARHL2 BCAN
BCAS3 BDNF BECN1 BEX4 BEX5 BHLHA15 BMI1 BMP2K BMP7 BRINP1 BRINP2 BRMS1 BRMS1L BRSK1 BRSK2 BSN BTBD1 BTBD17 BTBD2 BTBD3 BTBD6 BTF3L4 C1QL2 C2CD4C CA10
CABP1 CABP2 CABP4 CABP5 CABP7 CACNA1B CACNA1G CACNA2D1 CACNG3 CACNG4 CACNG7 CADM2 CADM3 CADPS CADPS2 CALB1 CALB2 CALM1 CALM2 CALM3 CALML3 CALML4 CALML5 CALML6 CALN1
CALY CAMK1G CAMK2A CAMK2B CAMKK1 CAMKK2 CAMKV CAMSAP1 CAMSAP2 CAMSAP3 CAMTA1 CAP2 CARD10 CARD11 CARD14 CARHSP1 CARTPT CASK CASKIN1 CASP3 CAT CBLIF CBLN1 CBLN4 CCDC40
CCDC88A CCK CCKBR CCND1 CD24 CD44 CDC23 CDC25A CDC25B CDC25C CDC42 CDC7 CDCA8 CDH1 CDH13 CDH2 CDH20 CDH22 CDH3 CDK14 CDK16 CDK18 CDK5R1 CDK5R2 CDKN2A
CDKN2B CDO1 CDON CDR1 CDX2 CELF3 CELF4 CELF5 CEND1 CENPA CEP104 CERCAM CERKL CERS1 CETN1 CETN2 CETN3 CFL1 CFL2 CH25H CHD5 CHEK2 CHGA CHGB CHL1
CHN1 CHP1 CHP2 CHRM1 CHRNA4 CHST1 CIAO3 CIB1 CIB2 CIB3 CIB4 CILK1 CKAP2 CKAP5 CLASP2 CLCA1 CLDN23 CLEC2L CLHC1 CLIP3 CLSTN1 CLSTN2 CLSTN3 CLTC CLTCL1
CLU CLVS2 CLXN CMPK1 CNMD CNR1 CNRIP1 CNTFR CNTN1 CNTN2 CNTN3 CNTN4 CNTN5 CNTN6 CORO2B CPE CPLANE2 CPLX1 CPLX2 CPNE6 CPNE8 CPXM1 CRB1 CRB2 CREB1
CRHR1 CRMP1 CRTC2 CRYAB CSMD1 CSMD2 CSNK1G3 CSNK2A1 CSNK2A2 CSNK2A3 CSPG5 CSRNP3 CSRP1 CTDNEP1 CTDP1 CTDSP1 CTDSP2 CTDSPL CTDSPL2 CTNNA1 CTNNA2 CTNNA3 CTNNB1 CTNND1 CTNND2
CTTNBP2 CTU1 CXCL12 CXCR4 CYFIP1 CYFIP2 DAB1 DAB2IP DACH2 DBN1 DCDC2 DCDC2B DCDC2C DCLK3 DCTN4 DCX DES DICER1 DIP2C DIPK1A DIRAS1 DIRAS2 DIRAS3 DKK1 DKK3
DLG1 DLG2 DLG3 DLG4 DLG5 DLGAP1 DLGAP2 DLGAP3 DLL1 DLL4 DMC1 DMD DNAAF2 DNAAF4 DNAJC27 DNAJC6 DNER DNM1 DNM3 DOK5 DPP10 DPP6 DPYSL2 DPYSL3 DPYSL5
DRC11L DRC8 DRD1 DRP2 DSCAML1 DSP DST DSTN DTNA DTNBP1 DUS3L DUSP26 DUSP5 DYNLL2 E2F7 ECT2L EDIL3 EEF1G EFCAB11 EFCAB13 EFCAB3 EFCAB6 EFCAB7 EFCAB8 EFCAB9
EFNA1 EFNA2 EFNA3 EFNA4 EFNA5 EFNB1 EFNB2 EFNB3 EGF EGFLAM EGFR EHBP1 EHBP1L1 ELAPOR1 ELAVL2 ELAVL3 ELAVL4 ELMOD1 ELP3 EML1 EML2 EML5 EML6 ENAH ENO2
ENPP2 EPB41L1 EPB41L3 EPCAM EPHA1 EPHA10 EPHA2 EPHA3 EPHA4 EPHA5 EPHA6 EPHA7 EPHA8 EPHB1 EPHB2 EPHB3 EPHB4 EPHB6 EPN1 EPN2 EPN3 EPPIN EPS15 EPS15L1 EPSTI1
ERAS ERC2 ESS2 ETNK1 ETNK2 ETV1 EVI5 EVL EVPL EZH2 FABP7 FAIM2 FAM107A FAM131B FAM163B FAM171B FAM174C FAM43B FASTKD4 FAT1 FAT3 FBN1 FBN3 FBXL16 FBXL7
FBXO16 FBXO24 FBXW10 FBXW10B FBXW2 FBXW7 FBXW8 FBXW9 FERMT1 FEZ1 FEZ2 FEZF1 FGF1 FGF12 FGF2 FIGN FIGNL1 FIS1 FLNA FLNC FLRT2 FN3K FNDC1 FRMD8 FRMPD4
FRRS1L FSD1 FSTL5 FUT4 FUT9 FZD7 GABBR2 GABRA1 GABRA2 GABRA5 GABRA6 GABRB2 GABRB3 GABRD GABRG1 GABRG2 GABRG3 GAD1 GAD2 GAK GALK2 GALNT13 GALNT17 GAP43 GAPDH
GAPDHS GART GAST GCFC2 GDAP1L1 GDF1 GEM GFAP GFI1B GIGYF1 GIGYF2 GJA1 GLI1 GNA12 GNA13 GNA14 GNAI1 GNAO1 GNAT3 GNG3 GPM6A GPM6B GPN2 GPR158 GPR176
GPR37L1 GPR6 GPRC5B GRIA1 GRIA2 GRIA3 GRIA4 GRID1 GRID2 GRIK2 GRIK3 GRIK4 GRIK5 GRIN1 GRIN2A GRIN2B GRM1 GRM3 GRM5 GRM8 GTF2H1 GTF2H3 GTF2IRD2 GTF2IRD2B GUCA1A
GUCA1B GUCA1C GUCA2A GUCY1A2 GUCY1B1 H3-7 HAP1 HAPLN2 HAX1 HCFC1 HCFC2 HCN1 HCN2 HCN4 HEPN1 HEY1 HGS HHATL HHIP HIC2 HINFP HIP1 HIP1R HIVEP3 HMCN1
HMCN2 HMGCR HMOX1 HNF4A HOPX HORMAD1 HORMAD2 HPCA HPCAL1 HPCAL4 HRAS HRH3 HS6ST3 HSF1 HSF2 HSF4 HSFX1 HSFX2 HSPA12A HTR2C HTR5A IGDCC4 IGHV3-11 IGHV3-15 IGHV3-43D
IGHV4-38-2 IGLON5 IGSF21 INA INO80 INS IP6K1 IP6K2 IP6K3 IPMK IRF2BPL ISLR ISOC1 ITGB1 ITPKB JAG1 JAG2 JPH3 JPH4 KANK4 KCNA1 KCNA2 KCNAB1 KCNAB2 KCNAB3
KCNC1 KCND2 KCNE2 KCNF1 KCNIP1 KCNIP2 KCNIP3 KCNIP4 KCNJ10 KCNJ4 KCNJ9 KCNK10 KCNK4 KCNQ2 KCNQ3 KCTD16 KCTD8 KIAA1549L KIF1A KIF1B KIF3A KIF3C KIF5A KIF5C KIFC1
KIFC3 KIT KLF1 KLF10 KLF11 KLF15 KLF4 KLHDC9 KLHL1 KLHL29 KLHL4 KMT2C KMT5A KRAS KRT18 KRT19 KRT20 L1CAM LAMA5 LAMP5 LAMTOR3 LDB2 LEF1 LGI3 LGR5
LHFPL4 LIMA1 LIN28A LINGO1 LIX1L LMNA LMNB1 LMNB2 LMNTD1 LMNTD2 LMOD1 LMTK3 LONRF2 LPIN3 LRFN5 LRGUK LRIG1 LRP1B LRRC3B LRRC4B LRRC4C LRRK2 LRRTM1 LRRTM3 LSAMP
LTBP2 LTBP3 LY6G6E LY6H MAB21L1 MACO1 MAG MAGEE2 MAGI1 MAGI2 MAGI3 MAK MAP1A MAP1B MAP2 MAP2K1 MAP2K2 MAP2K5 MAP3K21 MAP3K4 MAP6 MAP7 MAP7D1 MAP7D2 MAPK1
MAPK10 MAPK11 MAPK12 MAPK13 MAPK14 MAPK15 MAPK1IP1L MAPK3 MAPK4 MAPK6 MAPK7 MAPK8IP1 MAPK8IP2 MAPT MARK1 MAST1 MAST2 MATN2 MBNL3 MCF2L MCM5 MEF2A MEF2B MEF2C MEF2D
MEGF10 MEGF8 MELK MEMO1 MET METRN METRNL MICAL2 MICAL3 MID1 MID2 MINK1 MKI67 MLLT11 MMD2 MMP16 MOK MOXD1 MPP2 MPPED1 MRAP MRAS MSI1 MT3 MUC5AC
MUC6 MUS81 MYC MYCBP2 MYH10 MYH9 MYL1 MYL10 MYL11 MYL12A MYL12B MYL2 MYL3 MYL4 MYL5 MYL6 MYL6B MYL7 MYL9 MYO10 MYO1F MYO3A MYO3B MYT1L NACAD
NANOG NAP1L2 NAP1L3 NARF NAV1 NBEA NCALD NCAM1 NCAM2 NCAN NCAPH2 NCS1 NDEL1 NDRG4 NDST4 NDUFA13 NDUFA9 NDUFB10 NEFL NEFM NEK8 NELL1 NELL2 NES NEUROD1
NEUROD6 NEUROG3 NFASC NFIB NGB NGF NHLRC2 NKAIN1 NKAIN2 NLGN1 NLGN3 NLGN4X NMNAT2 NMRK2 NOG NOP14 NOTCH1 NOTCH2 NOTCH2NLA NOTCH3 NOTCH4 NOVA1 NOVA2 NPAS3 NPNT
NPTX2 NPY1R NPY4R NRAS NRBP2 NRCAM NRF1 NRG3 NRIP3 NRN1 NRXN1 NRXN2 NRXN3 NSF NTM NTNG1 NTNG2 NTRK2 NTRK3 NTSR2 NUAK1 NUMA1 NXPH1 OAZ1 OBSL1
OCM OCM2 OGT OLFM1 OLFM3 OLFM4 OLFML2B OPALIN OPCML OSBPL1A OSBPL6 OVOL2 P4HA3 PABPC1L2B PAFAH1B1 PAK3 PANK3 PAQR4 PARP1 PARP2 PARP3 PARP4 PATJ PBK PBLD
PCDH10 PCDH19 PCDH7 PCDH8 PCDHA6 PCDHAC2 PCDHGC4 PCDHGC5 PCGF1 PCLO PCP4 PCSK2 PDE1A PDE1C PDE2A PDIA2 PDP1 PDP2 PDPK1 PDS5B PDYN PDZD2 PDZD4 PDZRN3 PDZRN4
PEG3 PFN2 PHF21B PHYHIP PHYHIPL PIANP PIK3C3 PIK3CA PIP5K1C PITRM1 PKMYT1 PKP1 PKP2 PKP3 PKP4 PLA2R1 PLEKHA5 PLEKHA7 PLK5 PLP1 PLS3 PLXDC2 PLXNA3 PLXNA4 PLXNB3
PML PMP2 PNMA2 PNMA8A PNMA8B POLR3A POSTN POTEF POU2F3 POU5F1 PPEF1 PPEF2 PPFIA2 PPM1A PPM1B PPM1E PPM1G PPM1H PPP1CA PPP1CB PPP1CC PPP1R14A PPP1R9A PPP1R9B PPP2CA
PPP2CB PPP2R2B PPP2R2C PPP3CA PPP3CB PPP3CC PPP3R1 PPP3R2 PPP4C PPP5C PPP5D1P PPP6C PPT1 PRDX1 PRDX2 PRDX3 PRDX4 PRKCG PRKN PROM1 PRRC2B PRRT3 PRRT4 PSAPL1 PSD
PSD2 PSD3 PSMC3IP PSMD3 PSTPIP2 PTBP2 PTEN PTGS1 PTGS2 PTK7 PTN PTPN5 PTPRC PTPRD PTPRE PTPRF PTPRG PTPRN PTPRN2 PTPRR PTPRT PTPRZ1 PVALB PYDC1 RAB11A
RAB11B RAB12 RAB14 RAB25 RAB2A RAB2B RAB33A RAB39A RAB39B RAB3A RAB3C RAB3IP RAB42 RAB4A RAB4B RAB6B RAB9B RABL2A RABL2B RAC1 RAC2 RAC3 RAD1 RAD17 RAD21
RAD21L1 RAD50 RAD51C RAD54B RAD54L RAF1 RALA RALB RAP1A RAP1B RAP2A RAP2B RAP2C RAPGEF2 RAPGEF4 RASAL2 RASD1 RASD2 RASL10A RASL10B RASL11A RASL11B RASL12 RASSF1 RBFOX1
RBFOX3 RBM17 RBM23 RBM46 RCAN2 RCAN3 RCVRN REC8 RELN REM1 REM2 RERG RERGL REST REXO1 RFPL1 RFX4 RGS3 RGS4 RGS7 RGS7BP RGS8 RHBDL3 RHEB RHEBL1
RHOA RHOB RHOBTB1 RHOBTB2 RHOBTB3 RHOC RHOD RHOF RHOG RHOH RHOJ RHOQ RHOT1 RHOT2 RHOU RHOV RIMBP2 RIMS1 RIMS3 RIMS4 RIT1 RIT2 RND1 RND2 RND3
RNF112 RNF152 RNF17 RNF182 RNF41 RNF43 RNF8 ROR2 RP1L1 RPL10A RPN1 RPN2 RPTOR RRAD RRAS RRAS2 RREB1 RRN3 RSPO1 RSPO2 RTN1 RTN4 RUFY1 RUFY2 RYR1
RYR2 RYR3 SALL1 SAMD14 SCAMP4 SCAMP5 SCG2 SCG3 SCG5 SCGN SCN2A SCN4B SCN8A SCRT1 SDC3 SDR42E1 SEC14L5 SEMA6A SEMA6D SEPTIN3 SEPTIN4 SEPTIN5 SEPTIN9 SEZ6L SEZ6L2
SFN SFRP1 SFRP2 SGCB SH3GL2 SH3PXD2A SH3RF3 SH3YL1 SHANK1 SHANK2 SHC3 SHH SHISA6 SHOX2 SIRT1 SIRT5 SIX1 SIX6 SLC10A6 SLC12A5 SLC15A2 SLC16A6 SLC17A6 SLC17A7 SLC1A2
SLC1A3 SLC22A17 SLC24A2 SLC25A16 SLC25A23 SLC25A4 SLC2A10 SLC2A12 SLC2A13 SLC2A6 SLC2A8 SLC32A1 SLC35F1 SLC46A3 SLC4A10 SLC4A1AP SLC51A SLC6A1 SLC6A11 SLC6A15 SLC6A17 SLC6A7 SLC71A1 SLC8A2 SLCO1C1
SLIT2 SLITRK1 SLITRK2 SLITRK3 SLITRK4 SLMAP SMAD9 SMARCA1 SMARCA2 SMARCA4 SMCHD1 SMOC2 SMPD3 SMTNL1 SNAI1 SNAI2 SNAP25 SNAP91 SNCB SND1 SOBP SOCS4 SOCS7 SOD1 SOD3
SORBS1 SORCS3 SOX2 SOX21 SOX9 SP8 SPARC SPARCL1 SPART SPAST SPATA21 SPDEF SPEG SPHKAP SPINT1 SPINT2 SPINT3 SPINT4 SPO11 SPOCK1 SPOCK3 SPON1 SPOP SPOPL SPSB1
SPSB4 SPTB SPTBN1 SPTBN2 SPTBN4 SPTBN5 SRF SRMS SRRM3 SST ST6GALNAC5 ST8SIA3 STAT3 STK31 STK32A STK32C STMN2 STMN3 STMN4 STOX2 STX10 STX1B STX6 STX8 STXBP1
STXBP5L SULT4A1 SUSD5 SV2A SV2B SVEP1 SVOP SYN1 SYN2 SYN3 SYNDIG1 SYNE1 SYNE2 SYNGAP1 SYNPR SYNRG SYP SYT1 SYT10 SYT11 SYT13 SYT2 SYT3 SYT4 SYT6
TAC1 TAFA5 TAGLN3 TANC2 TBC1D14 TBC1D16 TBC1D25 TBC1D5 TBR1 TCEAL2 TCEAL5 TCEAL6 TCEAL7 TDRD1 TDRD15 TDRD5 TDRD6 TDRD7 TECR TECRL TERT TESC TESK2 TFF1 TFF2
TFPI TFPI2 TGFB2 TGFB3 TGFBR3 TGOLN2 THOC6 THY1 TIMM50 TJP1 TJP2 TLN2 TMEFF1 TMEFF2 TMEM132B TMEM132C TMEM132E TMEM151B TMEM158 TMEM178A TMEM179 TMEM235 TMEM59L TMEM65 TMTC2
TMX3 TNFRSF19 TNIK TNK1 TNK2 TNNC1 TNNC2 TNNT2 TNNT3 TNS1 TNS2 TP53 TPM1 TPM2 TPM3 TPM4 TRAF7 TRIL TRIM16L TRIM2 TRIM23 TRIM36 TRIM37 TRIM46 TRIM54
TRIM55 TRIM63 TRIM71 TRIM9 TRIP13 TRPM5 TRRAP TSC1 TSSK4 TTBK1 TTC13 TTC9B TTN TTYH1 TUB TUBA1A TUBA1B TUBA1C TUBA3C TUBA3D TUBA3E TUBA4A TUBA8 TUBAL3 TUBB
TUBB1 TUBB2A TUBB2B TUBB4A TUBB4B TUBB6 TUBB8 TUBB8B TUBD1 TUBE1 TUBG1 TUBG2 TWIST1 TWIST2 TXN2 TXNIP UBE2QL1 UBLCP1 UBR5 UNC13A UNC13B UNC13C UNC5A UNC5B UNC5D
UNC79 URM1 USH2A USP32 USP9X VAMP2 VAT1L VGF VIL1 VIM VPS41 VRK1 VSIG2 VSNL1 VSTM2A VSTM2B WASF3 WDR17 WDR86 WEE1 WEE2 WFDC13 WFDC6 WFDC8 WIF1
WIPF3 WNT3A WSCD2 WWTR1 YWHAB YWHAE YWHAG YWHAH YWHAQ YWHAZ YY1 YY2 ZBTB21 ZCCHC12 ZDHHC22 ZEB1 ZEB2 ZFP69 ZFYVE1 ZFYVE19 ZIC1 ZIC2 ZIC3 ZIC4 ZIC5
ZNF134 ZNF219 ZNF256 ZNF296 ZNF331 ZNF362 ZNF365 ZNF423 ZNF449 ZNF471 ZNF536 ZNF57 ZNF615 ZNF804A ZSCAN18 ZWILCH
